Chloride channel unspecific (ClC)
Therapeutic Target Database, successful target



Drugs by highest clinical status
Phase 2: TM-601 (inhibitor); Lancovutide (modulator); 131I-TM-601 (inhibitor)
Phase 1/2: BLZ-100 (inhibitor)
Discontinued in Phase 2: GR-213487 (modulator); TgAAV-CFTR (modulator)
Terminated: Endovion (antagonist)
